Organism: Homo sapiens
Source: miEAA, GO Annotations indirect mature

microRNAs (150):
- hsa-miR-615-3p
- hsa-miR-3187-3p
- hsa-miR-3128
- hsa-miR-6856-5p
- hsa-miR-186-5p
- hsa-miR-20b-3p
- hsa-miR-509-3p
- hsa-miR-759
- hsa-miR-193b-3p
- hsa-miR-548an
- hsa-miR-98-5p
- hsa-miR-1271-5p
- hsa-miR-6746-3p
- hsa-miR-193a-3p
- hsa-miR-4650-3p
- hsa-miR-487b-5p
- hsa-miR-34a-5p
- hsa-miR-4797-5p
- hsa-miR-526b-5p
- hsa-miR-5690
- hsa-miR-196a-3p
- hsa-miR-2467-5p
- hsa-miR-936
- hsa-miR-3681-5p
- hsa-miR-4781-3p
- hsa-miR-4668-3p
- hsa-miR-197-3p
- hsa-miR-6504-3p
- hsa-miR-665
- hsa-miR-29b-2-5p
- hsa-miR-142-3p
- hsa-miR-30d-5p
- hsa-miR-196a-5p
- hsa-miR-6813-3p
- hsa-miR-6884-5p
- hsa-miR-7977
- hsa-miR-4766-3p
- hsa-miR-6509-5p
- hsa-miR-4435
- hsa-miR-5696
- hsa-miR-92a-3p
- hsa-miR-6831-5p
- hsa-miR-376b-5p
- hsa-miR-1203
- hsa-miR-411-5p
- hsa-miR-769-5p
- hsa-miR-218-5p
- hsa-miR-6732-5p
- hsa-miR-432-5p
- hsa-miR-10a-5p
- hsa-miR-6758-5p
- hsa-miR-1179
- hsa-miR-302b-5p
- hsa-miR-140-3p
- hsa-miR-3188
- hsa-miR-5585-3p
- hsa-miR-3975
- hsa-let-7g-5p
- hsa-miR-216a-3p
- hsa-miR-3689d
- hsa-miR-892b
- hsa-miR-4729
- hsa-miR-891a-3p
- hsa-miR-374b-3p
- hsa-miR-664b-3p
- hsa-miR-182-5p
- hsa-miR-4500
- hsa-miR-4458
- hsa-miR-2682-3p
- hsa-miR-6851-5p
- hsa-miR-3681-3p
- hsa-miR-1287-3p
- hsa-miR-18a-5p
- hsa-miR-485-5p
- hsa-miR-548p
- hsa-let-7b-5p
- hsa-miR-3910
- hsa-miR-5693
- hsa-miR-744-5p
- hsa-miR-4701-5p
- hsa-miR-4537
- hsa-let-7e-5p
- hsa-miR-8062
- hsa-miR-4775
- hsa-miR-518c-3p
- hsa-miR-331-5p
- hsa-let-7a-5p
- hsa-miR-1228-3p
- hsa-miR-96-5p
- hsa-miR-1261
- hsa-miR-124-3p
- hsa-miR-6720-3p
- hsa-miR-183-5p
- hsa-miR-4272
- hsa-miR-548s
- hsa-let-7f-5p
- hsa-miR-26b-5p
- hsa-miR-128-3p
- hsa-let-7i-5p
- hsa-miR-6781-3p
- hsa-miR-579-3p
- hsa-miR-18a-3p
- hsa-let-7d-5p
- hsa-miR-30e-5p
- hsa-miR-3927-3p
- hsa-miR-193b-5p
- hsa-miR-6515-5p
- hsa-miR-21-5p
- hsa-miR-4443
- hsa-miR-376a-2-5p
- hsa-miR-149-5p
- hsa-miR-6499-5p
- hsa-miR-3163
- hsa-miR-6849-5p
- hsa-miR-30c-5p
- hsa-miR-4478
- hsa-miR-376c-5p
- hsa-miR-8063
- hsa-miR-335-5p
- hsa-miR-7-5p
- hsa-miR-6744-5p
- hsa-miR-4716-5p
- hsa-miR-585-5p
- hsa-miR-221-3p
- hsa-miR-5588-3p
- hsa-miR-556-3p
- hsa-miR-487a-5p
- hsa-miR-3929
- hsa-miR-19b-3p
- hsa-miR-4773
- hsa-let-7c-5p
- hsa-miR-323a-3p
- hsa-miR-30a-5p
- hsa-miR-4635
- hsa-miR-377-3p
- hsa-miR-4750-5p
- hsa-miR-590-3p
- hsa-miR-2114-5p
- hsa-miR-6872-3p
- hsa-miR-489-3p
- hsa-miR-30b-5p
- hsa-miR-544a
- hsa-miR-6815-3p
- hsa-miR-100-5p
- hsa-miR-210-3p
- hsa-miR-588
- hsa-miR-302d-5p
- hsa-miR-630
- hsa-miR-421
- hsa-miR-4698

microRNA set: catalytic activity (GO:0003824)
